Compounds and their targets, Probes & Drugs
Organism: Homo sapiens

TC HSD 21: HSD17B3 (biochemical pActivity 8.22; cellular pActivity 7.85)
PD216853: HSD17B3 (cellular pActivity 6.68)
PD171465: HSD17B3 (cellular pActivity 6.72)
PD216806: HSD17B3 (cellular pActivity 7.0)
PD232287: HSD17B3 (cellular pActivity 7.0)
PD242607: HSD17B3 (cellular pActivity 7.23)
DEHYDROCURVULARIN: HSF1 (biochemical pActivity 4.82); GEMIN4 (biochemical pActivity 4.82)
KRIBB11: HSF1 (biochemical pActivity 5.92)
cladribine: HSF1 (cellular pActivity 4.1)
NIXYLIC ACID: HSF1 (cellular pActivity 4.21)
PD193920: HSLV (inhibitor; covalent)
PD007221: HSP82 (biochemical pActivity 4.12); HSP90AA1 (biochemical pActivity 4.12); HSP90AB1 (biochemical pActivity 4.12)
PD006460: HSP82 (biochemical pActivity 4.77); HSP90AA1 (biochemical pActivity 4.77); HSP90AB1 (biochemical pActivity 4.77)
WAY-661054: HSP82 (biochemical pActivity 4.81); IMPA1 (biochemical pActivity 4.65)
PD004401: HSP82 (biochemical pActivity 4.82); HSP90AA1 (biochemical pActivity 4.82); HSP90AB1 (biochemical pActivity 4.82)
PD036477: HSP82 (biochemical pActivity 6.04)
PD038035: HSP82 (biochemical pActivity 6.8)
PD036287: HSP82 (biochemical pActivity 6.92)
PD084145: HSP90AA1 (biochemical pActivity 10.24; cellular pActivity 7.55); HSP90AB1 (biochemical pActivity 10.24; cellular pActivity 7.55)
Pyrazinamine: HSP90AA1 (biochemical pActivity 4.1)
PD007391: HSP90AA1 (biochemical pActivity 4.27); HSP90AB1 (biochemical pActivity 4.27); HSP82 (biochemical pActivity 4.27)
PD011892: HSP90AA1 (biochemical pActivity 4.7); HSP90AB1 (biochemical pActivity 4.7)
PD005763: HSP90AA1 (biochemical pActivity 4.82); ESR1 (biochemical pActivity 7.62); ESR2 (biochemical pActivity 8.46)
PD006520: HSP90AA1 (biochemical pActivity 4.84); HSP90AB1 (biochemical pActivity 4.84); HSP82 (biochemical pActivity 4.84)
CHEMBL3426787: HSP90AA1 (biochemical pActivity 4.88); HSP90B1 (biochemical pActivity 5.94; cellular pActivity 7.5); HSP90AB1 (biochemical pActivity 6.09)
KUNB31: HSP90AA1 (biochemical pActivity 5.02; cellular pActivity 5.62); HSP90B1 (biochemical pActivity 5.07); HSP90AB1 (biochemical pActivity 6.75; cellular pActivity 7.58)
PD128141: HSP90AA1 (biochemical pActivity 5.09); HSP90B1 (biochemical pActivity 6.7)
PD005742: HSP90AA1 (biochemical pActivity 5.11); HSP90AB1 (biochemical pActivity 5.11)
PD232420: HSP90AA1 (biochemical pActivity 5.11); PF3D7_1443900 (biochemical pActivity 5.31)
Chaetoviridin A: HSP90AA1 (biochemical pActivity 5.13); PF3D7_1443900 (biochemical pActivity 4.82)
WAY-270596: HSP90AA1 (biochemical pActivity 5.18; cellular pActivity 5.35); HSP90AB1 (biochemical pActivity 5.18; cellular pActivity 5.35)
ML070: HSP90AA1 (biochemical pActivity 5.2); HSP90AB1 (biochemical pActivity 5.2)
Nitrophenide: HSP90AA1 (biochemical pActivity 5.37); PF3D7_1443900 (biochemical pActivity 5.33)
PD007355: HSP90AA1 (biochemical pActivity 5.39); HSP90AB1 (biochemical pActivity 5.39); HSP82 (biochemical pActivity 5.39)
PD006106: HSP90AA1 (biochemical pActivity 5.4); HSP90AB1 (biochemical pActivity 5.4)
DDO-5936: HSP90AA1 (biochemical pActivity 5.41); HSP90AB1 (biochemical pActivity 5.26)
PD216888: HSP90AA1 (biochemical pActivity 5.6); HSP90AB1 (biochemical pActivity 5.6)
PD217170: HSP90AA1 (biochemical pActivity 5.6); HSP90AB1 (biochemical pActivity 5.6)
WAY-277064: HSP90AA1 (biochemical pActivity 5.66); HSP90AB1 (biochemical pActivity 5.66)
NSC 319726: HSP90AA1 (biochemical pActivity 5.8); PF3D7_1443900 (biochemical pActivity 5.76)
